Organism: Danio rerio
Source: Gene Ontology annotations
Aspect: molecular function
Evidence codes: IBA biological aspect of ancestor

Genes annotated directly (2):
- vps13a (vacuolar protein sorting 13 homolog A): enables, IBA
- vps13c (vacuolar protein sorting 13 homolog C): enables, IBA

Further genes annotated to more specific terms (8):
- cert1a (ceramide transporter 1a)
- cptp
- gltpa
- gltpd2a
- gltpd2b
- plekha8 (pleckstrin homology domain containing A8)
- prelid3a (PRELI domain containing 3A)
- triap1 (TP53 regulated inhibitor of apoptosis 1)

GO term: phospholipid transfer activity
Removes a phospholipid from a membrane or a monolayer lipid particle, transports it through the aqueous phase while protected in a hydrophobic pocket, and brings it to an acceptor membrane or lipid particle.
Identifier: GO:0120014
Synonyms: phospholipid carrier activity
Parent terms: is a lipid transfer activity
Child terms with annotated genes: ceramide 1-phosphate transfer activity (6); phosphatidic acid transfer activity (2)
